holocarboxylase synthetase deficiency
Homo sapiens, Harmonizome dataset DISEASES Text-mining Gene-Disease Association Evidence Scores

A multiple carboxylase deficiency that involves a deficiency in holocarboxylase synthetase. (Human Disease Ontology, DOID_859)

Set type: disease
Association: gene-disease associations from automated text-mining of biomedical literature
Measurement: association by text-mining

Genes (9):
- HLCS (holocarboxylase synthetase)
- BTD (biotinidase)
- HMGCL (3-hydroxy-3-methylglutaryl-CoA lyase)
- PC (pyruvate carboxylase)
- HADH (hydroxyacyl-CoA dehydrogenase)
- AGL (amylo-alpha-1,6-glucosidase and 4-alpha-glucanotransferase)
- PTS (6-pyruvoyltetrahydropterin synthase)
- MMUT (methylmalonyl-CoA mutase)
- MTHFR (methylenetetrahydrofolate reductase)
